protein-disulfide reductase [NAD(P)H] activity
Sus scrofa, Gene Ontology annotations

Catalysis of the reaction: protein-dithiol + NAD(P)+ = protein-disulfide + NAD(P)H + H+.

Identifier: GO:0047134
Synonyms: protein disulfide reductase (NAD(P)H) activity; protein-disulfide reductase (NAD(P)) activity
Parent terms: is a protein-disulfide reductase activity; is a oxidoreductase activity, acting on a sulfur group of donors, NAD(P) as acceptor
Child terms with annotated genes: thioredoxin-disulfide reductase (NADPH) activity (5)
Aspect: molecular function
Evidence codes: IBA biological aspect of ancestor; IEA electronic annotation

Genes annotated directly (3):
- NXN (nucleoredoxin): enables, IEA
- PGK1 (phosphoglycerate kinase 1): enables, IEA
- TXNDC17 (thioredoxin domain containing 17): enables, IEA; IBA

Further genes annotated to more specific terms (4):
TXNRD2 SELENOT TXNRD3 TXNRD1
